Gene set: test
Species: Homo sapiens
Database: Harmonizome dataset GeneRIF Biological Term Annotations
Set type: biological term
Association: gene-biological term associations from literature-supported statements describing functions of genes
Measurement: association by literature curation

Genes (354):
FMR1, TNXB, IFNG, CYP2B6, PLK1, HFE, HIPK2, F2, PRSS2, SLC11A1, PTPN11, APP, MKI67, ACADM, GOLM2, BRAF, BTN2A1, IGF2, PRKCZ, ATXN8OS, NKX2-1, SLC11A2, PRKAR1A, FCGR1A, CALB2,
LGALS3, AKAP4, PTAFR, SOX2, CD14, CGB3, MUTYH, CRHR1, HSD11B1, CCL26, HLA-DQB1, DAPK1, CYP2C19, IL1B, IGF1R, JUP, SCN4A, TLR4, WWOX, IFNA1, KIT, NPPB, DRD3, RGS4, ESR2,
MIA, CHGA, GSTT1, UPK1B, BGLAP, CD4, BRCA1, CYP2C9, SLC6A3, MYO9B, TAP2, EPB41L3, HAVCR2, ADA, P2RY12, YWHAQ, XIAP, CETP, CYP21A2, ITLN1, RYR2, PNPLA3, GJB2, STAT5B, INSR,
FASLG, MIR371A, MYC, AFP, F10, ALPL, NR3C1, BDNF, JAM3, MAOA, KRAS, OR4X1, LRRK2, EPO, CDH1, MYCN, MBNL1, LPL, MIR373, GDNF, AKT1, TAS2R13, SHBG, SLC2A1, GAD2,
ADD1, CGA, FGF17, FOXA1, NRG1, PTPN22, ISL2, ADRB2, IL13, TNFRSF1B, SERPINA3, CLCN2, UPP2, IGFBP1, FCGR2B, SCN5A, PAPPA, NPM1, ESR1, MAPK3, CHRNB4, TAP1, ACADS, MALT1, PIM3,
VWF, AMH, CCND1, HTT, MIR17, HLA-B, CHRNA3, CACNA1A, GNAS, C1QTNF3, PIGA, MIR106A, POLG, FYN, PDGFRA, PRPF31, PIM2, TFPI2, ALOX15, BCL3, EN2, GH1, TLR1, ITGAM, DPYD,
ABCB1, GHRL, DGCR6, NR3C2, IDE, UGT1A1, SHOX2, MPZ, CASP2, ALB, FABP3, IL5RA, PCA3, BAX, KRT7, CCL2, TM4SF1, CD40LG, BRCA2, RETN, HSPD1, TPH2, CXCL12, DMPK, COBLL1,
TERT, TNFSF10, DMD, KCNE1, PROC, TRIM29, CASP3, EGFR, KRIT1, MITF, DBH, PYY, CHRNA5, KCNQ1OT1, ALDH2, CDY1, CTSD, IGF2BP3, MTHFR, CYP2D6, ADRA2A, IL4, PDCD1, TF, MMP7,
PON1, IL17RD, TNF, CACNA1H, TAC1, CALR, YWHAE, CYP2E1, MSMB, FTO, C9orf72, FAS, ACTN3, CFTR, KRT5, CYP1A2, MTOR, SCGB2A2, ERBB4, JAK2, SLC1A1, TNFRSF1A, RYR1, B4GALNT1, CLEC16A,
HLA-DQA1, ACP5, EPHA3, PIM1, SLC4A1, GLB1, IL1RN, RUBCNL, GJC2, ANKK1, OTC, IL1A, TLX3, PLN, APOE, IL17A, GCK, MIR21, TARDBP, VIP, PLAT, MSLN, HTR2A, DEL22Q11.2, OLR1,
MEFV, CHRNB2, CXCL10, MGMT, PGF, MAPT, ERBB2, ABLIM1, ACP1, CFH, AGTR2, TGFB1, PKM, GCG, MMP9, SLC7A5, CXCL8, SLC6A4, PTGS2, CDC25C, MIR367, LCT, GNB3, AVPR1A, IL4R,
ACE, UGT2B7, SHOX, PCDH10, VEGFA, F5, KRT8, C3, DEFA1, MIR192, DGCR6L, ADRA1A, HLA-DRB1, FLT1, LRP5, GIP, TKTL1, UBE3A, MUC1, FLT3, IL6, CEACAM5, NPY, NF1, CHRM3,
CDKN2A, AMBP, CRP, TLR10, BCHE, OXT, DRD4, POMC, IGF1, BCL2, GLS2, S100B, CDKN1A, CYP19A1, MEN1, IL20, LDHA, AMACR, SLC1A3, HSPA1A, ADRB1, NAMPT, TTR, GRN, HBB,
NR4A2, TNNT1, TNNT2, CALCA, GIPR, ADIPOQ, COL14A1, RASSF5, SPTBN5, IFNL3, CHRM2, COMT, MMP2, MB, UGT2B17, PTGDS, TP63, GSTP1, AZGP1, ARHGDIA, PAX4, NFKB1, IRF6, KLK3, MIR372,
BOLL, TPO, GSTM1, RHO
